Organism: Homo sapiens
Source: miEAA, NPInter mature

microRNAs (30):
hsa-miR-1297, hsa-miR-138-2-3p, hsa-miR-145-3p, hsa-miR-2115-3p, hsa-miR-223-3p, hsa-miR-26a-2-3p, hsa-miR-26b-3p, hsa-miR-30a-3p, hsa-miR-30d-3p, hsa-miR-30e-3p, hsa-miR-3152-3p, hsa-miR-337-3p, hsa-miR-33a-3p, hsa-miR-373-3p, hsa-miR-374a-3p, hsa-miR-374b-3p, hsa-miR-374c-5p, hsa-miR-4307, hsa-miR-4458, hsa-miR-4465, hsa-miR-486-3p, hsa-miR-568, hsa-miR-609, hsa-miR-613, hsa-miR-616-3p,
hsa-miR-643, hsa-miR-655-3p, hsa-miR-6835-3p, hsa-miR-9-3p, hsa-miR-96-3p

microRNA set: ACTR3
